Organism: Rattus norvegicus
Source: Rat Genome Database disease ontology annotations
Evidence codes: ISO sequence orthology

Genes annotated directly (2):
- Adh4 (alcohol dehydrogenase 4 (class II), pi polypeptide): ISO PMID:24469609
- Dnmt3a (DNA methyltransferase 3 alpha): ISO from ClinVar PMID:28492532

Disease: Cluster Headache
A primary headache disorder that is characterized by severe, strictly unilateral PAIN which is orbital, supraorbital, temporal or in any combination of these sites, lasting 15-180 min. occurring 1 to 8 times a day. The attacks are associated with one or more of the following, all of which are ipsilateral: conjunctival injection, lacrimation, nasal congestion, rhinorrhea, facial SWEATING, eyelid EDEMA, and miosis. (International Classification of Headache Disorders, 2nd ed. Cephalalgia 2004: suppl 1)
Identifier: DOID:9007081
Synonyms: Atypical Cluster Headache; Atypical Cluster Headaches; Chronic Cluster Headache; Chronic Cluster Headaches; Ciliary Neuralgia; Ciliary Neuralgias
Parent terms: is a Trigeminal Autonomic Cephalalgias
